# FOXD1 (forkhead box D1)

Organism: Homo sapiens
Source: ChEA3 tissue library, adipose
Content: genes co-expressed with the factor in samples of this tissue

Co-expressed genes (300):
NAT14, PLOD1, AFAP1, NRSN2, SEC61A1, IGF2BP1, CKAP4, ACTN1, PYCR1, RAI14, MAGED4, DDAH1, CHPF2, TPM2, ARSJ, MAGED4B, RGMB, SLC35B2, P4HA1, XXYLT1, SERPINH1, ELK1, NCDN, TRAF4, BRSK1,
MAGED1, P3H1, ERCC2, C12orf75, GALNT2, HIF1A, TLCD3A, ZFP69B, PIK3R2, FIBCD1, MBOAT7, SMIM13, CERCAM, MINAR1, CALU, WASF1, PDLIM4, SOX12, APBA2, DEPDC7, FKBP10, LRRC42, SLC2A1, ULBP2, CCIN,
LOXL1, P3H3, PRMT6, TRPC4, DKK3, TOB2P1, KIF3C, TMEM217, ARSB, YIPF5, FZD2, KCTD5, GPSM1, TMED3, B3GNT9, CHPF, GPX8, EVA1A, PDLIM7, TNFRSF10B, P3H4, FBLIM1, P4HA2, LDHAP4, PVR,
PHF23, LOXL2, POPDC3, VEPH1, ALDH1B1, HARBI1, IGF2BP2, ALDH18A1, ZNF425, GJD3, AJUBA, PFN2, SH3PXD2A, AP1S1, UBFD1, FRMPD4, SPINDOC, ZBTB12, SHROOM3, PPME1, CCNE1, FNDC10, ZNF497, SEC24D, TMEM263,
SMARCA1, LRRC59, TOMM34, RTL8B, P4HB, OSTC, RP11-359E7.3, MICAL2, MEX3A, NT5DC2, GPX7, TWNK, CTPS1, EMILIN1, B3GALT6, RAB34, SLC35A2, NIPSNAP1, EDIL3, NIPA2, PRSS12, KLF16, RAB11FIP5, ARF4, RABIF,
PGAM1, CFAP119, SLC4A2, MARCHF4, SHMT2, SHISA4, ELOVL4, SLC16A3, MYDGF, SERINC2, RAB3B, NOMO1, VAX2, SIGMAR1, ADAMTS12, TBL2, FBXW9, ZNF668, SLC6A9, GARS1, CBARP, PLEKHN1, RPN2, NUDT11, CANT1,
TMEM171, NIBAN2, SCRN1, IGF2BP3, ZNF229, THSD4, DDOST, SSR3, JPT1, TNFRSF12A, AEN, LAYN, METAP1, CPLANE2, LMO7, NCS1, TARS1, BAX, POLR3D, PLOD3, PDIA6, IKBIP, ANXA2P1, TMEM198, GOT2,
NACC1, SH3BP5L, EFNA4, PFKFB4, C9orf50, COL1A2, SQLE, MAP6D1, SMPD1, MTHFD1L, HHIPL1, UBE2Z, FHL2, SERP2, GRIN2D, FKBP14, CDKN2A, TM9SF1, YARS1, ENC1, AMPD2, CNN2, FAM53A, MINPP1, FOXC2,
RPL17P50, EXTL3, PSAT1, TPBG, ST6GALNAC5, SPATA31H1, YIF1B, CBX8, SLC1A5, CENPBD2P, BASP1, RP13-608F4.5, GDF11, POGLUT2, ITM2C, ALPK2, FMN2, RELL2, FOXL1, LRP12, COPB2, SPOCK1, POFUT2, TTYH3, PGAP6,
BLOC1S4, MSL3B, FZD7, SAMD15, IFNWP19, TIGAR, ANKRD34A, ARMCX2, MAN1B1, COL5A2, CHAC1, SNPH, TRAF7, CHST10, ADM2, WNK4, CNTNAP1, ULBP3, ASIC1, PTGES3L-AARSD1, PPP1R14B, FKRP, CDH2, TRIM5, AC008522.1,
ALG1L6P, SLC7A1, PHTF1, NAB2, LLGL1, LOX, ZMYND19, BAG2, CDK5, MARS1, PARS2, COL1A1, NPAS1, IGFBPL1, GPC1, TMEFF1, CHSY3, PTTG1IP, XYLT2, SLC1A1, SLC20A2, FAM86JP, KTI12, BBC3, HK1,
APLP1, G3BP2, QSOX1, G6PD, CREB3L1, SACK1G, S100A3, CNP, VDR, NGF, TMEM132A, TRIM46, LOXL3, SLC16A1, GALNT5, PTK7, REXO2, ZNF408, TLCD1, GALNT10, TM9SF4, SLC39A13, MEAK7, FAM3C2P, ZMAT3
